Organism: Homo sapiens
Source: Gene Ontology annotations
Aspect: biological process
Evidence codes: IBA biological aspect of ancestor; TAS traceable author statement

Genes annotated directly (3):
- CDC6 (cell division cycle 6): involved in, TAS PMID:9566895
- CDK10 (cyclin dependent kinase 10): involved in, TAS PMID:8208557
- MTBP (MDM2 binding protein): involved in, IBA

GO term: traversing start control point of mitotic cell cycle
A cell cycle process by which a cell commits to entering S phase via a positive feedback mechanism between the regulation of transcription and G1 CDK activity.
Identifier: GO:0007089
Parent terms: is a positive regulation of G1/S transition of mitotic cell cycle
